Organism: Arabidopsis thaliana
Source: Gene Ontology annotations
Aspect: molecular function
Evidence codes: IBA biological aspect of ancestor; IEA electronic annotation; IMP mutant phenotype; ISS sequence or structural similarity; TAS traceable author statement

Genes annotated directly (3):
- ATP4: enables, TAS PMID:12681508
- VMA10 (vacuolar membrane ATPase 10): enables, ISS PMID:11004467
- ATPC2 (ATPase, F1 complex, gamma subunit protein): contributes to, IMP PMID:22328157; IBA | enables, IEA

Genes annotated directly: contributes to, IBA | enables, IEA (14):
- ATP3 (gamma subunit of Mt ATP synthase)
- ATP5 (delta subunit of Mt ATP synthase)
- AT1G51650 (ATP synthase epsilon chain)
- ATPC1 (ATPase, F1 complex, gamma subunit protein)
- atpB (ATP synthase CF1 beta subunit)
- atpE (ATP synthase CF1 epsilon subunit)
- atpA (ATP synthase CF1 alpha subunit)
- AT5G08670 (ATP synthase alpha/beta family protein)
- AT5G47030 (ATPase, F1 complex, delta/epsilon subunit)
- AT2G07698 (ATPase, F1 complex, alpha subunit protein)
- AT5G08690 (ATP synthase alpha/beta family protein)
- AT5G08680 (ATP synthase alpha/beta family protein)
- ATPD (F-type H+-transporting ATPase subunit delta)
- atp1 (ATPase subunit 1)

Genes annotated directly: contributes to, IBA (7):
- AT4G29480 (Mitochondrial ATP synthase subunit G protein)
- atp6-2
- AT2G07741 (ATPase, F0 complex, subunit A protein)
- AT2G19680 (Mitochondrial ATP synthase subunit G protein)
- ATPQ (ATP synthase D chain)
- AT4G26210 (Mitochondrial ATP synthase subunit G protein)
- ATP6-1

Genes annotated directly: enables, IEA (4):
- AT4G00895 (ATPase, F1 complex, OSCP/delta subunit protein)
- atpH (ATP synthase CF0 C subunit)
- atpI (ATP synthase CF0 A subunit)
- atpF (ATP synthase CF0 B subunit)

GO term: proton-transporting ATP synthase activity, rotational mechanism
Enables the synthesis of ATP from ADP and phosphate by the transfer of protons from one side of a membrane to the other by a rotational mechanism driven by a gradient according to the reaction: ADP + phosphate + 5 H+(out) => ATP + H2O + 4 H+(in).
Identifier: GO:0046933
Synonyms: hydrogen ion transporting ATP synthase activity, rotational mechanism
Parent terms: is a proton channel activity; is a ligase activity
